Organism: Homo sapiens
Source: miEAA, NPInter mature

microRNAs (109):
hsa-miR-148a-3p hsa-miR-129-5p hsa-miR-10b-3p hsa-miR-93-3p hsa-miR-28-3p hsa-miR-30e-3p hsa-miR-597-5p hsa-miR-374a-3p hsa-miR-548x-3p hsa-miR-23a-3p hsa-miR-301a-3p hsa-miR-520f-3p hsa-miR-888-3p hsa-miR-425-5p hsa-miR-223-3p hsa-miR-106a-3p hsa-miR-4306 hsa-miR-224-5p hsa-miR-381-3p hsa-miR-4262 hsa-miR-1278 hsa-miR-155-3p hsa-miR-200b-5p hsa-miR-454-3p hsa-miR-382-5p
hsa-miR-330-3p hsa-miR-221-3p hsa-miR-30d-3p hsa-miR-302c-3p hsa-miR-130b-3p hsa-miR-520b-3p hsa-miR-493-5p hsa-miR-548a-3p hsa-miR-520a-3p hsa-miR-431-3p hsa-miR-4735-5p hsa-miR-429 hsa-miR-372-3p hsa-miR-410-3p hsa-miR-520c-3p hsa-miR-938 hsa-miR-520a-5p hsa-miR-30b-3p hsa-miR-302b-3p hsa-miR-18a-3p hsa-miR-142-3p hsa-miR-548e-3p hsa-miR-613 hsa-miR-27b-3p hsa-miR-23b-3p
hsa-miR-128-3p hsa-miR-4277 hsa-miR-520d-3p hsa-miR-708-3p hsa-miR-1224-3p hsa-miR-145-3p hsa-miR-374b-3p hsa-miR-760 hsa-miR-668-3p hsa-miR-6835-3p hsa-miR-146a-3p hsa-miR-129-2-3p hsa-miR-1233-3p hsa-miR-892a hsa-miR-3666 hsa-miR-500a-3p hsa-miR-106b-3p hsa-miR-10a-3p hsa-miR-18b-5p hsa-miR-302d-3p hsa-miR-301b-3p hsa-miR-607 hsa-miR-504-5p hsa-miR-33a-3p hsa-miR-340-5p
hsa-miR-770-5p hsa-miR-665 hsa-miR-200c-3p hsa-miR-3074-3p hsa-miR-144-3p hsa-miR-640 hsa-miR-143-3p hsa-miR-433-3p hsa-miR-302a-3p hsa-miR-216a-3p hsa-miR-373-3p hsa-miR-1197 hsa-miR-2115-3p hsa-miR-361-3p hsa-miR-369-3p hsa-miR-520d-5p hsa-miR-23c hsa-miR-758-3p hsa-miR-302e hsa-miR-202-3p hsa-miR-185-3p hsa-miR-181b-3p hsa-miR-519c-3p hsa-miR-3161 hsa-miR-152-3p
hsa-miR-519b-3p hsa-miR-4295 hsa-miR-548f-3p hsa-miR-33b-3p hsa-miR-130a-3p hsa-miR-519a-3p hsa-miR-4644 hsa-miR-379-3p hsa-miR-520e-3p

microRNA set: RCHY1
